Organism: Homo sapiens
Source: Probes & Drugs

Targets (16):
- ALDH1A1 (aldehyde dehydrogenase 1 family member A1): biochemical pActivity 5.1
- ALOX12 (arachidonate 12-lipoxygenase, 12S type): biochemical pActivity 4.45
- AMPC: biochemical pActivity 4.35
- ERVW-1 (endogenous retrovirus group W member 1, envelope): biochemical pActivity 4.47
- FFP: biochemical pActivity 4.3
- FTL (ferritin light chain): biochemical pActivity 4.4
- GAA (alpha glucosidase): biochemical pActivity 4.7
- HPGD (15-hydroxyprostaglandin dehydrogenase): biochemical pActivity 5.6
- KMT2A (lysine methyltransferase 2A): biochemical pActivity 4.6
- MAPT (microtubule associated protein tau): biochemical pActivity 4.57
- MEN1 (menin 1): biochemical pActivity 4.55
- NPSR1 (neuropeptide S receptor 1): biochemical pActivity 4.9
- PKM (pyruvate kinase M1/2): biochemical pActivity 4.6
- POLB (DNA polymerase beta): biochemical pActivity 4.55
- TDP1 (tyrosyl-DNA phosphodiesterase 1): biochemical pActivity 4.3
- TGR: biochemical pActivity 4.45

Compound: PD230248
